Set: VILDAGLIPTIN
Species: Homo sapiens
Database: Harmonizome dataset DGIdb Drug Targets 2026
Link: https://dgidb.org/results?searchType=drug&searchTerms=VILDAGLIPTIN
Set type: drug
Association: protein-drug associations by data aggregation and curation
Measurement: association by data aggregation

Genes (7):
DPP4, DPP9, PRKD1, DPP8, KCNJ11, TRPV4, IL6
